# positive regulation of male germ cell proliferation

Organism: Rattus norvegicus
Source: Gene Ontology annotations
Aspect: biological process
Evidence codes: IDA direct assay; IMP mutant phenotype; ISO sequence orthology; ISS sequence or structural similarity

Any process that activates or increases the frequency, rate or extent of male germ cell proliferation.

Genes annotated directly (3):
- Il18 (interleukin 18): involved in, IDA PMID:16002206
- Cib1 (calcium and integrin binding 1): involved in, ISS; ISO
- Src (SRC proto-oncogene, non-receptor tyrosine kinase): involved in, IMP PMID:18560731

Identifier: GO:2000256
Parent terms: is a positive regulation of germ cell proliferation; is a positive regulation of reproductive process; is a regulation of male germ cell proliferation
Regulates: positively regulates male germ cell proliferation
